# RNA polymerase II promoter clearance

Organism: Xenopus tropicalis
Source: Gene Ontology annotations
Aspect: biological process
Evidence codes: IEA electronic annotation; ISS sequence or structural similarity

A process that mediates the transition from the initiation to the elongation phases of transcription by RNA polymerase II, generally including a conformational change from the initiation conformation to the elongation conformation. Promoter clearance often involves breaking contact with transcription factors involved only in the initiation phase and making contacts with elongation specific factors.

Genes annotated directly (4):
- rprd1b (regulation of nuclear pre-mRNA domain containing 1B): acts upstream of or within, IEA
- wdr82 (WD repeat domain 82): acts upstream of or within, ISS
- rprd1a (regulation of nuclear pre-mRNA domain containing 1a): acts upstream of or within, IEA
- tox4 (TOX high mobility group box family member 4): acts upstream of or within, ISS

Identifier: GO:0001111
Synonyms: promoter clearance from RNA polymerase II promoter; promoter escape from RNA polymerase II promoter; promoter-paused RNA polymerase II release
Parent terms: is a promoter clearance during DNA-templated transcription; part of transcription by RNA polymerase II
